Organism: Homo sapiens
Source: Enrichr library Rare Diseases AutoRIF Gene Lists
Set type: genes associated with a disease
Resource: https://amp.pharm.mssm.edu/geneshot/

Genes (11):
- ACP5 (acid phosphatase 5, tartrate resistant)
- EFS (embryonal Fyn-associated substrate)
- HP (haptoglobin)
- IL6 (interleukin 6)
- IRF7 (interferon regulatory factor 7)
- ISG15 (ISG15 ubiquitin like modifier)
- PTH1R (parathyroid hormone 1 receptor)
- STAT1 (signal transducer and activator of transcription 1)
- STING1 (stimulator of interferon response cGAMP interactor 1)
- TNF (tumor necrosis factor)
- USP18 (ubiquitin specific peptidase 18)

Gene list: Spondyloenchondrodysplasia
